Organism: Homo sapiens
Source: CellMarker 2.0
Tissue: Pancreatic islet
Condition: normal

Marker genes (6):
- VIM (vimentin): experiment (PMID 32739450)
- SERPINE2 (serpin family E member 2): experiment (PMID 32739450)
- INHBA (inhibin subunit beta A): experiment (PMID 32739450)
- KDELR3 (KDEL endoplasmic reticulum protein retention receptor 3): experiment (PMID 32739450)
- GPC6 (glypican 6): experiment (PMID 32739450)
- FAP (fibroblast activation protein alpha): experiment (PMID 32739450)

Cell type: Mesenchymal cell, Pancreatic islet
Cell Ontology: CL:0008019
Papers: Single-cell transcriptomics of human islet ontogeny defines the molecular basis of β-cell dedifferentiation in T2D. Molecular metabolism 2020 (PMID 32739450)
